# muscle cell of abdominal 5 ventral oblique muscle 5

Organism: Drosophila melanogaster
Source: FlyBase phenotype annotations (phenotypic class, or the anatomical structure affected)

Any muscle cell (FBbt:00005074) that is part of some abdominal 5 ventral oblique muscle 5 (FBbt:00058650).

Genes whose perturbation gives this phenotype (2):
- LanA (Laminin A): LanA<9-32> (embryonic stage) PMID:7781902
- shakB (shaking B): shakB<11> PMID:10079511; shakB<2> PMID:10079511

Identifier: FBbt:00000841
Synonyms: A5 VO5 cell
Parent terms: is a muscle cell of ventral oblique muscle 5; part of abdominal 5 ventral oblique muscle 5
